Gene list: PHF12
Species: Homo sapiens
Database: Harmonizome dataset Pathway Commons Protein-Protein Interactions
Description: PHD finger protein 12.  (NCBI Entrez Gene Database, 57649)
Link: http://www.ncbi.nlm.nih.gov/gene/57649
Set type: interacting protein
Association: protein-protein associations from low-throughput or high-throughput protein-protein interaction data
Measurement: association by data aggregation

Genes (95):
MORF4L2, ARID4A, IKZF2, BCL11A, ARID4B, ING1, BRMS1, MTA3, GATAD2B, ADNP, SIN3B, RERE, PFDN6, EHMT2, ADH5, CHD4, MIER3, GATAD2A, CDYL, ZMYM3, RCOR1, CSNK2A1, IDH2, TRERF1, BBX,
PHF21A, KDM1A, ZMYND8, DNTTIP1, MIER2, SINHCAF, CTBP1, ZNF516, CDK2AP1, KPNA3, MTA2, ZMYM2, RCOR2, EMSY, MIDEAS, KDM5A, RBBP4, ZBTB2, NRF1, HDAC2, ARID5B, MTA1, PFDN2, UBC, SUDS3,
TRMT61A, ZNF827, PFDN5, SAP30, RB1, CSNK2B, SIN3A, ESD, KPNA1, MIER1, TNRC18, HMG20B, MBD2, CHD3, SAP30L, RCOR3, BCL11B, HDAC1, KPNA6, ZNF521, HDIP1, ZNF217, RBBP7, BEND3, ACADM,
TBL1XR1, PWWP2A, MBD3, VBP1, ING2, SAP130, KPNA4, ZNF512B, ZNF609, BRMS1L, ZNF687, HMG20A, MORF4L1, WDR5, IKZF1, BRCA1, ZNF592, GATAD1, RREB1, GSE1
